Gene set: Mesangial cells in Kidney
Species: Homo sapiens
Database: Enrichr library Descartes Cell Types and Tissue 2021
Set type: marker genes of a cell type
Resource: https://descartes.brotmanbaty.org/bbi/human-gene-expression-during-development/

Genes (57):
- AGTR1 (angiotensin II receptor type 1)
- AGTR2 (angiotensin II receptor type 2)
- ALX1 (ALX homeobox 1)
- APCDD1 (APC down-regulated 1)
- ATRNL1 (attractin like 1)
- BDNF (brain derived neurotrophic factor)
- CCBE1 (collagen and calcium binding EGF domains 1)
- CCDC42 (coiled-coil domain containing 42)
- CCN4 (cellular communication network factor 4)
- CGB7 (chorionic gonadotropin subunit beta 7)
- COL25A1 (collagen type XXV alpha 1 chain)
- COL8A1 (collagen type VIII alpha 1 chain)
- CPA6 (carboxypeptidase A6)
- ELOVL3 (ELOVL fatty acid elongase 3)
- ENPP1 (ectonucleotide pyrophosphatase/phosphodiesterase 1)
- FGF19 (fibroblast growth factor 19)
- FOXS1 (forkhead box S1)
- GNG8 (G protein subunit gamma 8)
- GOT1L1 (glutamic-oxaloacetic transaminase 1 like 1)
- GRID2 (glutamate ionotropic receptor delta type subunit 2)
- IGLON5 (IgLON family member 5)
- INSYN2A (inhibitory synaptic factor 2A)
- KCNA2 (potassium voltage-gated channel subfamily A member 2)
- KLHL13 (kelch like family member 13)
- LAMA2 (laminin subunit alpha 2)
- LAMC3 (laminin subunit gamma 3)
- LINC00924 (long independently transcribed non-coding RNA 924)
- LRRIQ1 (leucine rich repeats and IQ motif containing 1)
- METTL24 (methyltransferase like 24)
- MIR145 (microRNA 145)
- MYOCD (myocardin)
- NDP (norrin cystine knot growth factor NDP)
- NKAIN2 (sodium/potassium transporting ATPase interacting 2)
- NKD1 (NKD inhibitor of Wnt signaling pathway 1)
- NKD2 (NKD inhibitor of Wnt signaling pathway 2)
- NPM1P5 (nucleophosmin 1 pseudogene 5)
- NR2E3 (nuclear receptor subfamily 2 group E member 3)
- PALLD (palladin, cytoskeletal associated protein)
- PHACTR3 (phosphatase and actin regulator 3)
- PITPNM3 (PITPNM family member 3)
- PITX3 (paired like homeodomain 3)
- RARRES1 (retinoic acid receptor responder 1)
- REN (renin)
- RERG (RAS like estrogen regulated growth inhibitor)
- RMDN2-AS1 (RMDN2 antisense RNA 1)
- RNU6-371P (RNA, U6 small nuclear 371, pseudogene)
- SEZ6L2 (seizure related 6 homolog like 2)
- SHC3 (SHC adaptor protein 3)
- SLC6A1 (solute carrier family 6 member 1)
- SLC7A14 (solute carrier family 7 member 14)
- ST6GAL2-IT1 (ST6GAL2 intronic transcript 1)
- SYNPO2 (synaptopodin 2)
- TBX22 (T-box transcription factor 22)
- TCF21 (transcription factor 21)
- TMEFF2 (transmembrane protein with EGF like and two follistatin like domains 2)
- TNC (tenascin C)
- TYRP1 (tyrosinase related protein 1)
